Organism: Danio rerio
Source: FishEnrichr library GO Biological Process GeneRIF Predicted zscore
Set type: genes predicted for the term from their co-expression with genes already linked to it

Genes (97):
- lum (lumican)
- mylpfa (myosin light chain, phosphorylatable, fast skeletal muscle a)
- mmp2 (matrix metallopeptidase 2)
- hoxd4a (homeobox D4a)
- thbs4b (thrombospondin 4b)
- igfbp2a (insulin like growth factor binding protein 2a)
- aldh1l1 (aldehyde dehydrogenase 1 family, member L1)
- rpl5a (ribosomal protein L5a)
- col1a1a (collagen, type I, alpha 1a)
- col18a1a (collagen type XVIII alpha 1 chain a)
- sp9 (sp9 transcription factor)
- col12a1a (collagen, type XII, alpha 1a)
- foxl2a (forkhead box L2a)
- csad (cysteine sulfinic acid decarboxylase)
- and1 (actinodin1)
- dysf (dysferlin, limb girdle muscular dystrophy 2B (autosomal recessive))
- mmp14b (matrix metallopeptidase 14b (membrane-inserted))
- col2a1b (collagen, type II, alpha 1b)
- creb3l2 (cAMP responsive element binding protein 3 like 2)
- boc (BOC cell adhesion associated, oncogene regulated)
- sfrp2 (secreted frizzled-related protein 2)
- tmod4 (tropomodulin 4 (muscle))
- vdac2 (voltage-dependent anion channel 2)
- paics (phosphoribosylaminoimidazole carboxylase, phosphoribosylaminoimidazole succinocarboxamide synthetase)
- met (MET proto-oncogene, receptor tyrosine kinase)
- chrnd (cholinergic receptor nicotinic delta subunit)
- fabp1b.1 (fatty acid binding protein 1b, tandem duplicate 1)
- foxc1b (forkhead box C1b)
- tfa (transferrin-a)
- tnnt2c (troponin T2c, cardiac)
- f10 (coagulation factor X)
- rpl22 (ribosomal protein L22)
- col4a6 (collagen, type IV, alpha 6)
- angptl3 (angiopoietin like 3)
- smyhc1 (slow myosin heavy chain 1)
- aldh7a1 (aldehyde dehydrogenase 7 family, member A1)
- atp2a1 (ATPase sarcoplasmic/endoplasmic reticulum Ca2+ transporting 1)
- sparc (secreted protein, acidic, cysteine-rich (osteonectin))
- itga8 (integrin subunit alpha 8)
- agt (angiotensinogen)
- mdka (midkine a)
- rpl36 (ribosomal protein L36)
- hapln1a (hyaluronan and proteoglycan link protein 1a)
- plod1a (procollagen-lysine, 2-oxoglutarate 5-dioxygenase 1a)
- pax9 (paired box 9)
- cav3 (caveolin 3)
- gamt (guanidinoacetate N-methyltransferase)
- frem2a (FRAS1 related extracellular matrix 2a)
- rbp4 (retinol binding protein 4, plasma)
- cdon (cell adhesion associated, oncogene regulated)
- cav1 (caveolin 1)
- rtn4a (reticulon 4a)
- atp1a1a.2 (ATPase Na+/K+ transporting subunit alpha 1a, tandem duplicate 2)
- vwa2 (von Willebrand factor A domain containing 2)
- bmp2a (bone morphogenetic protein 2a)
- tp53bp2a (tumor protein p53 binding protein, 2a)
- crabp2a (cellular retinoic acid binding protein 2, a)
- ism1 (isthmin 1)
- itgb1a (integrin subunit beta 1a)
- gfi1b (growth factor independent 1B transcriptional repressor)
- dio1 (iodothyronine deiodinase 1)
- scube3 (signal peptide, CUB domain, EGF-like 3)
- tp63 (tumor protein p63)
- lrp5 (low density lipoprotein receptor-related protein 5)
- shbg (sex hormone-binding globulin)
- col1a1b (collagen, type I, alpha 1b)
- stac3 (SH3 and cysteine rich domain 3)
- slco1d1 (solute carrier organic anion transporter family, member 1D1)
- leg1.1 (liver-enriched gene 1, tandem duplicate 1)
- rapsn (receptor-associated protein of the synapse, 43kD)
- ajuba (ajuba LIM protein)
- mmp14a (matrix metallopeptidase 14a (membrane-inserted))
- slit3 (slit homolog 3 (Drosophila))
- s1pr1 (sphingosine-1-phosphate receptor 1)
- myo1b (myosin IB)
- frem3 (Fras1 related extracellular matrix 3)
- mybpc2b (myosin binding protein Cb)
- tnnt3a (troponin T type 3a (skeletal, fast))
- ephb4b (eph receptor B4b)
- tpm3 (tropomyosin 3)
- notch3 (notch receptor 3)
- cfl1l (cofilin 1 (non-muscle), like)
- fras1 (Fraser extracellular matrix complex subunit 1)
- wnt5b (wingless-type MMTV integration site family, member 5b)
- col4a5 (collagen type IV alpha 5 chain)
- sdc2 (syndecan 2)
- myh9a (myosin, heavy chain 9a, non-muscle)
- gpx4a (glutathione peroxidase 4a)
- fgfr2 (fibroblast growth factor receptor 2)
- fzd2 (frizzled class receptor 2)
- hoxc9a (homeobox C9a)
- pak2a (p21 protein (Cdc42/Rac)-activated kinase 2a)
- anxa3a (annexin A3a)
- fn1b (fibronectin 1b)
- mthfd1b (methylenetetrahydrofolate dehydrogenase (NADP+ dependent) 1b)
- meis1b (Meis homeobox 1 b)
- apoa4b.1 (apolipoprotein A4 b, tandem duplicate 1)

Gene list: regulation of sprouting angiogenesis (GO:1903670)
